microRNA set: ZNF862
Species: Homo sapiens
Database: miEAA, NPInter mature

microRNAs (9):
hsa-miR-3148, hsa-miR-149-3p, hsa-miR-3133, hsa-miR-539-5p, hsa-miR-1321, hsa-miR-384, hsa-miR-548x-3p, hsa-miR-548b-3p, hsa-miR-512-3p
